Organism: Homo sapiens
Source: DisGeNET, all sources
Class: Disease or Syndrome

Score 0.3 or more (2):
TP63, ISL1

Score 0.1 to 0.3 (7):
CDH11 MEGF6 KRAS PAH UPB1 PREX2 PRAMENP

Score below 0.1, mostly text-mined (9):
WNT3, HTC2, CCN1, IL13, IL18, PLAGL1, WNT9B, LZTR1, CNTNAP3

Disease: Bladder Exstrophy
UMLS: C0005689
